Organism: Homo sapiens
Source: GTRD 20.06
Method: at least one ChIP-seq meta-cluster of the factor in the promoter, -1000 to +100 bp from the transcription start site

Bound genes (2516):
AARSD1, AASDH, AASDHPPT, ABCA11P, ABCA5, ABCB4, ABCC10, ABCC3, ABCD4, ABCE1, ABCF2, ABHD18, ABI1, ABT1, AC003988.1, AC003991.1, AC004052.1, AC004466.2, AC004702.1, AC004895.1, AC005324.5, AC005332.1, AC006213.2, AC007497.1, AC007881.2,
AC008056.1, AC008537.4, AC008572.1, AC008735.1, AC008760.2, AC009095.1, AC009309.1, AC009522.1, AC010320.4, AC010327.5, AC010632.1, AC011445.1, AC011518.1, AC011773.1, AC011933.2, AC012358.3, AC012508.2, AC015726.1, AC016257.1, AC018521.2, AC019118.2, AC019197.1, AC019254.1, AC020611.2, AC020978.4,
AC022148.2, AC022196.1, AC022364.1, AC023137.1, AC023300.1, AC023310.4, AC023509.3, AC023790.2, AC024575.1, AC025437.4, AC026471.4, AC026495.1, AC027088.2, AC027288.1, AC027373.1, AC067930.1, AC068473.5, AC072062.1, AC073283.2, AC083843.2, AC084082.1, AC090286.1, AC090587.2, AC090607.5, AC090617.1,
AC090844.2, AC091564.2, AC092139.1, AC092687.1, AC092944.1, AC093424.1, AC096666.1, AC097372.1, AC097641.2, AC099508.1, AC100793.2, AC100797.1, AC102945.1, AC103952.1, AC104564.5, AC108058.1, AC108693.2, AC109492.1, AC112907.3, AC114488.3, AC121761.2, AC132872.2, AC133552.5, AC134772.1, AC135178.4,
AC137630.3, AC211476.2, AC243829.1, ACAA2, ACAD10, ACAD9, ACADM, ACADVL, ACAP3, ACAT2, ACIN1, ACLY, ACO1, ACO2, ACOX1, ACOX3, ACP2, ACRBP, ACSL3, ACTB, ACTL6A, ACY1, ACYP1, ADAM28, ADAMTS1,
ADAMTS10, ADAMTS9, ADAP2, ADAR, ADARB2-AS1, ADCY4, ADD3-AS1, ADGRG6, ADNP, ADPGK, AEBP1, AF107885.2, AFF4, AFG3L2, AGPS, AGPS-DT, AHCYL2, AHSA2P, AIG1P1, AIRIM, AK3P3, AKAP2, AKAP7, AKIRIN1P1, AKNA,
AKNAD1, AKR1D1, AL009181.1, AL023803.3, AL023806.1, AL034428.1, AL035658.1, AL035696.1, AL049536.1, AL109936.2, AL118558.3, AL132857.1, AL133346.1, AL133396.2, AL133551.1, AL136131.2, AL136298.1, AL138899.1, AL138957.1, AL139348.1, AL157392.3, AL159972.1, AL161756.1, AL161937.1, AL161938.1,
AL356310.1, AL356488.2, AL356652.1, AL357127.1, AL357518.1, AL358115.1, AL358933.1, AL359764.1, AL442638.1, AL445223.1, AL512625.2, AL603839.1, AL606468.1, AL645608.8, AL671710.1, AL732314.6, ALDH1A2, ALG13, ALKBH3, ALS2, AMFR, AMPD3, AMZ2, ANAPC10, ANAPC2,
ANKLE2, ANKRA2, ANKRD16, ANKRD6, ANO10, ANXA2R, AOPEP, AP000857.2, AP001062.2, AP001267.1, AP001434.1, AP001439.1, AP001486.2, AP001972.4, AP002802.1, AP003419.3, AP005137.2, AP1G1, AP2B1, AP2M1, AP3S1, AP3S2, AP4S1, APAF1, APC,
APEH, APTX, AQP4-AS1, ARAP3, AREL1, ARFGAP3, ARFIP2, ARHGAP18, ARHGAP28, ARHGDIB, ARHGEF15, ARHGEF7, ARID1B, ARID4A, ARL14EPL, ARMC8, ARMH4, ARNT2-DT, ARRDC1, ARRDC2, ARRDC3, ARRDC3-AS1, ARSA, ASH1L, ASS1,
ASXL1, ASXL3, ATAD2B, ATAD3B, ATAT1, ATF2, ATG12, ATG16L1, ATG4B, ATG5, ATG7, ATP10D, ATP13A4, ATP5MG, ATP6V0E2, ATP6V1D, ATP8A1, ATP8B1, ATP9B, ATRAID, ATXN1L, AURKAIP1, B4GALNT1, B4GALT4, B4GALT7,
BAG1, BANF1, BAP1, BAZ2B, BBX, BCAR1, BCCIP, BCKDHA, BCL2L2, BCL2L2-PABPN1, BCL6B, BCL7C, BDP1, BEAN1, BEAN1-AS1, BECN1, BET1, BICD1-AS1, BIRC2, BLTP1, BLTP3B-DT, BLVRA, BNC2, BNIP1, BOD1,
BORCS7, BPIFB1, BPTF, BRAF, BRD8, BRMS1, BRSK2, BRWD1P3, BSCL2, BTD, BTF3, BTG1, BUB1, BUD23, BZW2, C10orf95-AS1, C11orf71, C11orf98P3, C12orf43, C12orf56, C12orf75, C12orf76, C19orf25, C19orf48P, C1D,
C1orf35, C1orf50, C2CD2, C2orf42, C3orf38, C3orf85, C4orf46, C5orf15, C8orf33, C8orf48, C8orf76, C9orf78, CA5B, CA5BP1, CAAP1, CACTIN, CACYBP, CALD1, CAMLG, CAPN10, CAPN12, CAPRIN2, CAPS2, CARD8, CARS2,
CASC3, CASKIN2, CASP2, CAST, CATSPERD, CATSPERE, CATSPERG, CBFA2T2, CBFB, CBR1, CBY1, CCAR2, CCDC138, CCDC163, CCDC167, CCDC174, CCDC178, CCDC191, CCDC57, CCDC59, CCDC66, CCDC86, CCDC92B, CCDC93, CCL5-AS1,
CCN1, CCNA2, CCNB1IP1, CCNC, CCNG2P1, CCNH, CCNK, CCNL1, CCNT1, CCSER1, CCT2, CCT4, CCT5, CCT6B, CDADC1, CDC20B, CDC25B, CDC50A, CDC73, CDCA5, CDH4-AS1, CDIN1, CDK11A, CDK11B, CDK12,
CDK17, CDK2AP2, CDK5RAP1, CDK8, CDK9, CDKN2C, CEBPD, CELF1, CENPBD1P, CENPK, CENPL, CENPQ, CENPW, CEP126, CEP76, CEP85, CEP95, CERT1, CFAP206, CFAP210, CFAP410, CFAP418, CFAP61, CFAP68, CFDP1,
CFLAR-AS1, CGGBP1, CGREF1, CHD2, CHD8, CHD9, CHLSN, CHMP1B, CHMP4A, CHMP4B, CHMP7, CHN2, CHP1, CHST11, CHST12, CHST6, CIAO3, CIDECP1, CITED4, CIZ1, CKLF, CKLF-CMTM1, CLASP1, CLASP2, CLCF1,
CLCN3, CLDN10, CLEC4D, CLN6, CLPTM1L, CLPX, CMC1, CMIP, CMTM3, CMTR1, CNBP, CNDP1, CNIH4, CNN3, CNOT1, CNOT3, CNOT4, CNOT6L, CNOT7, CNOT8, CNPY1, CNPY2, CNTN5, COA1, COG2,
COG6, COL19A1, COL5A1, COMMD1, COP1, COPB1, COPE, COPS8, COPS8-DT, COQ4, CORO1A, CORO7, COX16, COX18, CPEB4, CPNE2, CPNE5, CPSF7, CRADD, CRAT, CREB3L2, CREBBP, CRIM1, CRNKL1, CROCCP2,
CRYBB2P1, CRYZL1, CSF3, CT70, CTDNEP1, CTDP1, CTDP1-DT, CTNND1, CTPS1, CTU2, CU104787.1, CUBNP2, CUEDC1, CWC25, CWC27, CWF19L1, CXCL8, CYB561, CYCS, CYP19A1, CYP24A1, CYP3A7, CYP3A7-CYP3A51P, CYTH1, CZIB,
CZIB-DT, DAAM1, DAD1, DAP3, DAPK2, DBNDD2, DCAF1, DCAF11, DCAF13, DCP1A, DCUN1D5, DDB2, DDC, DDIT4-AS1, DDTP1, DDX18, DDX19A, DDX19A-DT, DDX19B, DDX28, DDX49, DDX5, DDX51, DECR1, DEMA1,
DENND3, DENND4C, DERL1, DET1, DGUOK, DHCR7-DT, DHDDS, DHFR2, DHPS, DHRS1, DHRS13, DHX29, DHX30, DHX35, DHX40, DHX58, DHX9, DIAPH1, DIAPH1-AS1, DIP2C, DISP2, DLC1, DLD, DLG4, DLGAP4,
DLGAP4-AS1, DMD, DMXL2, DNAAF19, DNAAF4, DNAAF4-CCPG1, DNAJB12, DNAJC19, DNAJC2, DNAJC25, DNAJC25-GNG10, DNAJC30, DNMBP-AS1, DNPH1, DNTTIP1, DNTTIP2, DOC2A, DOCK5, DONSON, DOP1A, DPH3, DPP9, DPPA3P10, DPY30, DPYSL2,
DRC1, DST, DTD2, DTHD1, DTNA-AS1, DTNBP1, DTWD1, DUS2, DUS3L, DUSP10, DUSP19, DUX4L17, DUX4L18, DVL2, DXO, DYNC2I1, DYNC2LI1, DYNLT2, DZANK1, E2F7, E4F1, EAF1, EBF1, EBLN2, ECD,
ECE1, ECE2, ECH1, ECPAS, EDC3, EDF1, EED, EEF1A1P23, EEF1A1P4, EEF1AKMT3, EEF2K, EEIG1, EFCAB14, EFCAB7, EFTUD2, EHHADH, EID1, EIF1AD, EIF2AK3, EIF2AK3-DT, EIF2AK4, EIF2B1, EIF2D, EIF3B, EIF3M,
EIF4A2, EIPR1, ELK3, ELOCP24, ELP5, EMC1-AS1, EMC3, EMC4, EMC7, EME1, ENDOG, ENDOV, ENPP3, ENSG00000004866, ENSG00000105793, ENSG00000111671, ENSG00000115239, ENSG00000123447, ENSG00000130703, ENSG00000144785, ENSG00000164053, ENSG00000167774, ENSG00000174840, ENSG00000176222, ENSG00000178636,
ENSG00000180385, ENSG00000186301, ENSG00000196605, ENSG00000197099, ENSG00000197943, ENSG00000198106, ENSG00000198948, ENSG00000203546, ENSG00000204529, ENSG00000205622, ENSG00000212978, ENSG00000213160, ENSG00000213310, ENSG00000214369, ENSG00000215156, ENSG00000215158, ENSG00000215296, ENSG00000215480, ENSG00000215838, ENSG00000217801, ENSG00000217897, ENSG00000219302, ENSG00000221990, ENSG00000222439, ENSG00000223503,
ENSG00000223519, ENSG00000223546, ENSG00000223635, ENSG00000223734, ENSG00000224579, ENSG00000224786, ENSG00000225173, ENSG00000225263, ENSG00000225511, ENSG00000225808, ENSG00000225992, ENSG00000226142, ENSG00000226441, ENSG00000226801, ENSG00000226822, ENSG00000226864, ENSG00000227492, ENSG00000227775, ENSG00000227907, ENSG00000227946, ENSG00000228252, ENSG00000228265, ENSG00000228293, ENSG00000228327, ENSG00000228432,
ENSG00000228958, ENSG00000229017, ENSG00000229023, ENSG00000229083, ENSG00000229388, ENSG00000229546, ENSG00000229559, ENSG00000230021, ENSG00000230105, ENSG00000230604, ENSG00000230658, ENSG00000231123, ENSG00000231170, ENSG00000231503, ENSG00000231770, ENSG00000232595, ENSG00000232605, ENSG00000232633, ENSG00000232912, ENSG00000233008, ENSG00000233487, ENSG00000233643, ENSG00000233712, ENSG00000233766, ENSG00000233797,
ENSG00000234076, ENSG00000234421, ENSG00000234626, ENSG00000234680, ENSG00000234692, ENSG00000235363, ENSG00000235386, ENSG00000235636, ENSG00000235695, ENSG00000235790, ENSG00000236021, ENSG00000236591, ENSG00000237004, ENSG00000237166, ENSG00000237317, ENSG00000237668, ENSG00000237679, ENSG00000237864, ENSG00000237956, ENSG00000238008, ENSG00000239969, ENSG00000240435, ENSG00000241991, ENSG00000242073, ENSG00000243024,
ENSG00000243621, ENSG00000243831, ENSG00000244479, ENSG00000245694, ENSG00000245904, ENSG00000245958, ENSG00000246250, ENSG00000246596, ENSG00000247324, ENSG00000248275, ENSG00000248641, ENSG00000248668, ENSG00000249028, ENSG00000249590, ENSG00000249771, ENSG00000250231, ENSG00000250407, ENSG00000250666, ENSG00000250942, ENSG00000251131, ENSG00000251164, ENSG00000251537, ENSG00000251682, ENSG00000252139, ENSG00000252211,
ENSG00000252409, ENSG00000253633, ENSG00000253695, ENSG00000253852, ENSG00000253865, ENSG00000254247, ENSG00000254692, ENSG00000254732, ENSG00000255010, ENSG00000255104, ENSG00000255198, ENSG00000255439, ENSG00000255508, ENSG00000255513, ENSG00000255663, ENSG00000255664, ENSG00000256073, ENSG00000256514, ENSG00000256566, ENSG00000256591, ENSG00000256837, ENSG00000256917, ENSG00000256966, ENSG00000257155, ENSG00000257488,
ENSG00000257564, ENSG00000257649, ENSG00000257668, ENSG00000257725, ENSG00000257808, ENSG00000257839, ENSG00000257921, ENSG00000258101, ENSG00000258278, ENSG00000258290, ENSG00000258565, ENSG00000258571, ENSG00000258658, ENSG00000258934, ENSG00000258957, ENSG00000259066, ENSG00000259121, ENSG00000259140, ENSG00000259217, ENSG00000259279, ENSG00000259372, ENSG00000259591, ENSG00000259984, ENSG00000260233, ENSG00000260404,
ENSG00000260493, ENSG00000260498, ENSG00000260519, ENSG00000260537, ENSG00000260735, ENSG00000260778, ENSG00000260887, ENSG00000261332, ENSG00000261348, ENSG00000261431, ENSG00000261886, ENSG00000262120, ENSG00000262222, ENSG00000262583, ENSG00000262633, ENSG00000262879, ENSG00000263884, ENSG00000263963, ENSG00000264488, ENSG00000265799, ENSG00000266441, ENSG00000267179, ENSG00000267188, ENSG00000267191, ENSG00000267321,
ENSG00000267322, ENSG00000267446, ENSG00000267456, ENSG00000267642, ENSG00000267706, ENSG00000268061, ENSG00000268230, ENSG00000268266, ENSG00000269806, ENSG00000269842, ENSG00000269921, ENSG00000270136, ENSG00000270177, ENSG00000270316, ENSG00000270409, ENSG00000270745, ENSG00000270799, ENSG00000270954, ENSG00000271119, ENSG00000271134, ENSG00000271177, ENSG00000271428, ENSG00000271509, ENSG00000271714, ENSG00000272192,
ENSG00000272195, ENSG00000272556, ENSG00000272645, ENSG00000272677, ENSG00000272734, ENSG00000272994, ENSG00000273407, ENSG00000274317, ENSG00000274702, ENSG00000275348, ENSG00000275945, ENSG00000276507, ENSG00000277602, ENSG00000278744, ENSG00000278773, ENSG00000279019, ENSG00000279093, ENSG00000279114, ENSG00000279204, ENSG00000279243, ENSG00000279412, ENSG00000279500, ENSG00000279551, ENSG00000279628, ENSG00000279840,
ENSG00000279901, ENSG00000280380, ENSG00000280440, ENSG00000280734, ENSG00000281010, ENSG00000281883, ENSG00000282306, ENSG00000282501, ENSG00000282682, ENSG00000282827, ENSG00000283367, ENSG00000283411, ENSG00000283515, ENSG00000283549, ENSG00000283580, ENSG00000283590, ENSG00000283618, ENTPD6, ENY2, EP400P1, EPB41L3, EPC1, EPHA4, EPHB4, EPN2,
EPRS1, EPS8L2, ERCC1, ERCC5, ERLIN2, ERLN, ERMARD, ESF1, ESR2, ESRP2, ESRRA, ESYT1, ETFA, ETFB, ETFDH, ETS1, EVI5, EWSAT1, EXD1, EXD2, EXOC2, EXOC7, EXOC8, EXOSC9, F2RL2,
FABP5P5, FAF1, FAHD1, FAM114A2, FAM120A, FAM120AOS, FAM135A, FAM149B1, FAM169A, FAM174A, FAM174A-DT, FAM187A, FAM220A, FAM227A, FAM227B, FAM234A, FAM32A, FANCA, FANCD2, FASTKD4, FAU, FAUP4, FBRSL1, FBXL5, FBXL9P,
FBXO17, FBXO31, FBXO34, FBXO34-AS1, FBXO36, FBXO4, FBXO45, FBXW7, FBXW8, FBXW9, FCF1, FDXACB1, FDXR, FEM1B, FER1L6-AS2, FGF18, FGFR1OP2, FKBP1A, FLJ30679, FLOT2, FLRT3, FN1, FNBP1L, FNDC3B, FO704657.1,
FP565171.1, FPGS, FREM1, FREM3, FRMD3-AS1, FRMD6, FSAF1, FSTL5, FXYD6, G2E3, GAB1, GABARAPL1, GALK2, GALNTL6, GAN, GAPVD1, GAR1, GAR1-DT, GARIN3P1, GATC, GCA, GCGR, GDAP1, GDAP2, GDPD4,
GFUS, GGCTP1, GHDC, GHITM, GIHCG, GJE1, GLB1L, GLB1L3, GLG1, GLIPR1L1, GLOD4, GLRB, GLS2, GLYR1, GMDS-DT, GMPR, GNA13, GNA14, GNAI2, GNAS, GNB5, GNL1, GNPAT, GNRHR2, GOLPH3,
GOSR1, GOSR2, GPALPP1, GPAM, GPAT4, GPR143, GPR15LG, GPRC5A, GPRC5D-AS1, GRIK1-AS3, GRK5-AS1, GRK6, GSAP, GSDME, GSR, GSTM4, GSTO1, GTF2B, GTF2E1, GTF2H3, GTF2IP12, GTF2IRD1P1, GTF3C1, GTF3C3, GUF1,
GULP1, GUSBP5, GZF1, H2AC25, H2BC26, H4C16, HACD3, HACL1, HAGH, HAPLN3, HAUS5, HAUS5-DT, HAUS6, HBP1, HBS1L, HDAC5, HDHD3, HDHD5, HEATR3, HEBP1, HECTD1, HECW2, HELB, HEMK2, HENMT1,
HES4, HGD, HIST2H2AA4, HLF, HM13, HMBOX1, HMCN1, HMGA2, HMGB1, HNRNPD, HNRNPH1, HNRNPMP2, HOXA-AS3, HOXA4, HPS4, HSD17B12, HSD17B2, HSD17B4, HSF2BP, HSPA4L, HSPA5, HSPG2, HTD2, HTR7P1, HUS1,
HYKK, ICE1, IDE, IDH3B, IFITM3P2, IFNAR1, IFRD1, IFT172, IFT38, IFT46, IFT70A, IFT74, IGDCC4, IGF1R, IGHMBP2, IGSF11, IKZF1, IL16, IL17RA, IL1R1, IL27RA, ILF3, ILF3-DT, ILK, ILKAP,
IMMP2L, IMMT, IMPA1, IMPDH2, INO80, INPP4B, INSM2, INTS13, INTS3, INTS6, INTS7, INTS9, IPO11, IRAG1-AS1, IRAK1BP1, ISG15, ISG20L2, IST1, ISY1, ISY1-RAB43, ITFG1, ITGA3, ITGA9-AS1, ITGB1BP1, ITGB2,
ITGB3BP, ITGB4, ITSN1, ITSN2, IVD, JKAMP, JMJD1C, KANK1, KAT6B, KBTBD3, KCTD19, KCTD2, KDM1A, KDM2A, KDM3B, KDM5A, KDM7A, KEAP1, KHK, KIAA1143, KIAA1671, KIF15, KLB, KLC4, KLF11,
KLHL12, KLHL2, KLHL7, KLRC1, KMT2E, KPTN, KRT7, KRTAP17-1, KRTAP19-5, KTI12, L3HYPDH, LAMA4, LAMB4, LAMTOR5, LAMTOR5-AS1, LAPTM4A, LARP7, LCA5L, LCE2A, LCLAT1, LCP1, LDAH, LDHB, LDHC, LDHD,
LEO1, LIAS, LIG1, LILRB3, LIMCH1, LIMS1, LINC00174, LINC00452, LINC00552, LINC00640, LINC00662, LINC00667, LINC01104, LINC01107, LINC01275, LINC01278, LINC01291, LINC01409, LINC01606, LINC01625, LINC01697, LINC02029, LINC02202, LINC02251, LINC02280,
LINC02343, LINC02433, LINC02482, LINC02524, LINC02615, LINC02617, LINC02709, LINC02716, LINC02724, LINC02757, LINC02800, LINC02987, LINC03002, LINC03126, LITAF, LMF2, LMNTD1, LNC-LBCS, LNPEP, LOC100288763, LOC100419046, LOC100420066, LOC100421343, LOC100422622, LOC100505774,
LOC100507250, LOC101927344, LOC101928188, LOC101928532, LOC102723324, LOC102723413, LOC102723701, LOC105274304, LOC105369736, LOC105370460, LOC105370769, LOC105371129, LOC105371240, LOC105372295, LOC105372480, LOC105373496, LOC105375268, LOC105376805, LOC124900236, LOC124900256, LOC124900275, LOC124900471, LOC124901405, LOC124902108, LOC124902571,
LOC124902629, LOC124903931, LOC124904154, LOC124904522, LOC124909376, LOC127814295, LONP1, LOXL1-AS1, LPCAT3, LRIT3, LRP4, LRRC14, LRRC23, LRRC27, LRRC36, LRRC37A5P, LRRC40, LRRC49, LRRC4C, LRRC63, LRRC8B, LRRC8C, LRRD1, LRRTM1, LSM5,
LTB4R, LTV1, LYAR, LYRM4, LYSET, LYVE1, MAGED1, MAGOH, MAGOH-DT, MAGOHB, MAJIN, MAN2A2, MANCR, MAP1LC3B, MAP2K1, MAP2K4P1, MAP3K13, MAP3K7, MAPK14, MAPKAPK5, MAPKAPK5-AS1, MAPRE3, MARCHF10, MARCHF5, MARK3P1,
MATR3, MAVS, MBD1, MBIP, MBLAC2, MBNL1, MCCC1, MCCC2, MCM3, MCM5, MCMBP, MCOLN1, MCTP1, MDN1, MECR, MED23, MED27, MED9, MET, METTL1, METTL14, METTL14-DT, METTL22, METTL25, METTL25B,
METTL4, MEX3C, MFAP3, MFN1, MFN2, MFSD8, MGAT5, MGLL, MIA3, MICAL1, MICAL2, MICOS10, MICOS10-DT, MINDY1, MIR105-1, MIR1185-1, MIR199A2, MIR2113HG, MIR22HG, MIR323B, MIR3661, MIR3913-1, MIR3936HG, MIR4453HG, MIR4473,
MIR4477A, MIR4512, MIR4521, MIR4681, MIR4727, MIR4733HG, MIR4754, MIR5093, MIR5708, MIR574, MIR6853, MIR6876, MIR744, MIR767, MIR7854, MIR933, MIR99AHG, MIRLET7G, MKS1, MLXIPL, MLYCD, MMACHC, MMADHC, MMP10, MMRN2,
MMUT, MNT, MOB1B, MORC1, MORF4L2, MPHOSPH8, MPRIP, MPZL3, MRFAP1, MRFAP1L2, MRGPRX2, MRM3, MROH6, MRPL17, MRPL2, MRPL24, MRPL27, MRPL4, MRPL47, MRPL49, MRPL55, MRPL57, MRPS17, MRPS23, MRPS33,
MRRF, MSANTD4, MSR1, MSS51, MST1R, MT-CO1, MT-CYB, MT-ND5, MT-TE, MT-TH, MT-TL2, MT-TQ, MT-TS2, MT-TT, MT-TW, MTATP6P23, MTBP, MTCH2, MTCL2, MTCO3P12, MTERF2, MTERF4, MTG2, MTHFD1, MTHFS,
MTHFSD, MTND1P15, MTND1P24, MTND5P11, MTO1, MTPAP, MTRES1, MTUS1, MUC17, MUC6, MUL1, MVK, MX1, MYCBP2, MYCBP2-AS1, MYCL, MYCT1, MYEOV, MYG1, MYH9, MYL6, MYL6B-AS1, MYO19, MYO1D, MYO5A,
MYO9B, MZF1, MZT2B, N4BP1, N4BP2L2, NAA30, NAF1, NAMPT, NAMPT-AS1, NARS1, NASP, NAT10, NATD1, NAV1, NAV2, NBPF1, NCAPH, NCAPH2, NCBP2, NCBP2AS2, NCOA2, NDC80, NDOR1, NDST1, NDUFA10,
NDUFA7, NDUFAB1, NDUFAF5, NDUFB5, NDUFB6, NDUFC1, NDUFS8, NDUFV1, NDUFV1-DT, NDUFV3, NEAT1, NEDD4L, NELFA, NELFE, NEPRO-AS1, NET1, NFE2L1, NFE2L2, NFIX, NFKB2, NFX1, NGDN, NGEF, NHLRC3, NIBAN2,
NIN, NINJ2, NIPSNAP2, NLRP12, NME1, NME1-NME2, NOC4L, NOL10, NOL8P1, NOP56, NOP9, NOS1, NPAP1, NPAS1, NPHP1, NR1H3, NR1I2, NR2C2, NR2F2, NRAS, NRP1, NRSN2, NSMCE2, NSUN3, NUBP2,
NUBPL, NUDCD1, NUDT15, NUDT4, NUF2, NUFIP1, NUP107, NUP133, NUP153, NUP155, NUP160, NUP188, NUP205, NUP214, NUP42, NUP43, NUP54, NUP98, NUTF2, OAT, OBI1, OCA2, OGDH, OPA1, OR2AM1P,
ORMDL3, OSBPL10, OSBPL8, OSGEPL1, OSGEPL1-AS1, OSGIN2, OTUD6B, OTUD6B-AS1, OXNAD1, P2RY6, P3H1, P3H2, P3H3, P4HA2, P4HTM, PABIR1, PACRG, PAGR1, PALLD, PAQR9, PAQR9-AS1, PARAIL, PARK7, PARP2, PAWR,
PBDC1, PBLD, PC, PCARE, PCDH1, PCLAF, PCMT1, PCMTD1, PCNP, PCNX1, PCSK7, PDCD7, PDE1C, PDE4B, PDE4D, PDE7A, PDE7B, PDLIM5, PEF1, PELI1, PEX10, PEX11B, PFAS, PFDN4, PGBD2,
PGBD4, PGD, PGGT1B, PGPEP1, PHB1, PHC3, PHF5A, PHF7, PHGDH, PHKA2, PHLDA1, PHLDB1, PHOSPHO2, PI4K2B, PI4KB, PIAS4, PICALM, PIDD1, PIGB, PIGBOS1, PIGG, PIGS, PIGU, PIGW, PIK3R4,
PINX1, PIP5KL1, PISD, PKIB, PKIG, PKN2, PLA2G15, PLA2G4E-AS1, PLAA, PLCD4, PLEKHA5, PLEKHH1, PLOD2, PLSCR1, PLSCR4, PM20D1, PMP22, PMPCB, PNMA5, PNPT1, POLDIP3, POLE2, POLK, POLR1F, POLR1H,
POLR1HASP, POLR2D, POLR2K, POLR3B, POLR3F, POLR3G, POM121, POM121C, POP4, POU2F1, PPARG, PPFIBP2, PPIAP46, PPIL4, PPL, PPP1R15A, PPP1R3D, PPP1R3E, PPP2CA, PPP2R3A, PPP2R3B, PPP2R5C, PPP4R3A, PPWD1, PRDM11,
PRECSIT, PRELID3B, PRICKLE2, PRICKLE2-AS1, PRKCH, PRKN, PRKRIP1, PRMT2, PRMT9, PROCR, PRORSD1P, PROSER1, PRP4K, PRPF31, PRPSAP1, PRPSAP2, PRR3, PRRC2A, PRRC2B, PRUNE1, PSMA3-AS1, PSMB10, PSMB3, PSMB4, PSMB5,
PSMC2, PSMC4, PSME3, PSMG1, PSTK, PTCD2, PTGR3, PTK2B, PTMS, PTPA, PTPN11, PTPN21, PTPN9, PTPRE, PTPRK, PTRH2, PURB, PVT1, PWP1, PXN, QTGAL, QTRT1, QTRT2, RAB14, RAB18,
RAB1A, RAB27A, RAB33B, RAB33B-AS1, RAB3GAP2, RAB40B, RAB43, RAB5IF, RABEPKP1, RABGAP1L, RABL3, RAC1, RACK1, RAD18, RAD23A, RAD23B, RALBP1, RALGPS1, RALY, RAMP3, RANBP1, RANBP2, RANBP6, RB1CC1, RBBP6,
RBM15B, RBM18, RBM26, RBM42, RBM7, RBMX, RBPJ, RC3H1, RCAN1, RCE1, RCN3, RCOR1, RECQL4, RELB, RERE, RERGL, REV1, RFC1, RFT1, RFX2, RGL2, RGS17, RGS5, RHBDF1, RHOA,
RIF1, RIMOC1, RLF, RMDN3, RMP24P1, RMP64, RN7SKP11, RN7SKP132, RN7SKP160, RN7SKP175, RN7SKP187, RN7SKP259, RN7SKP288, RN7SKP38, RN7SL108P, RN7SL181P, RN7SL220P, RN7SL442P, RN7SL535P, RN7SL735P, RN7SL749P, RN7SL820P, RN7SL832P, RNA5SP146, RNA5SP283,
RNA5SP535, RNASEH1, RNASEH1-DT, RNF10, RNF138, RNF139, RNF139-DT, RNF141, RNF157, RNF166, RNF167, RNF19A, RNF213, RNF213-AS1, RNF41, RNFT1, RNFT1-DT, RNH1, RNLS, RNPS1, RNU1-155P, RNU1-5P, RNU12, RNU4-44P, RNU6-387P,
RNU6-541P, RNU6-653P, RNU6-765P, RNU6ATAC, RNVU1-15, RNVU1-27, RO60, ROBO4, ROCK2, RPA2, RPA3, RPAP2, RPH3AL, RPIA, RPL10AP13, RPL13P5, RPL14, RPL18, RPL21P17, RPL21P95, RPL23, RPL23AP79, RPL24, RPL26L1, RPL26L1-AS1,
RPL36P6, RPL37P12, RPL39, RPL39L, RPL5, RPL6, RPL8, RPL9, RPLP2, RPN1, RPP14, RPP40, RPPH1, RPS13, RPS13P8, RPS14, RPS15A, RPS15AP23, RPS17P15, RPS2, RPS21P1, RPS27, RPS28, RPS2P46, RPS5,
RPS6, RPS6KB2, RPS7, RPS8, RPUSD2, RRM1, RRN3, RRP1, RRP1B, RRP8, RSRP1, RSU1P3, RTF2, RTL4, RTN4RL2, RTTN, RUVBL1, RWDD3, RWDD3-DT, RWDD4, SAG, SAMD11, SAMD13, SAMD4A, SAMD4B,
SAMTOR, SAR1B, SATB1, SBDS, SBF2, SCAF11, SCARNA17, SCARNA2, SCARNA3, SCFD2, SCGN, SCIN, SCMH1, SCN5A, SCTR-AS1, SDAD1-AS1, SDC2, SDF2, SDHAF2, SDHAP2, SDHAP3, SDHC, SEC11A, SEC13, SEC14L2,
SEC23IP, SEC61A2, SECISBP2, SELENBP1, SELENOH, SELENOM, SELENOW, SEMA3E, SEMA6B, SENP2, SENP5, SEPTIN7P1, SEPTIN7P13, SEPTIN7P2, SEPTIN9, SERINC1, SET, SETD3, SF3A3, SF3B5, SFXN3, SGK1, SGMS2, SGTB, SH3BGR,
SH3BP5L, SH3GL1, SH3RF2, SHC4, SHCBP1L, SHISA5, SHROOM3, SIKE1, SIN3A, SIRAL2, SIVA1, SKA3, SKAP2, SKIC2, SKIC8, SLC12A4, SLC12A6, SLC12A8, SLC13A5, SLC15A4, SLC17A3, SLC20A1, SLC22A23, SLC22A5, SLC22A7,
SLC25A16, SLC25A20, SLC25A26, SLC25A28, SLC25A3, SLC25A32, SLC25A37, SLC27A1, SLC30A5, SLC33A1, SLC35D2, SLC35E1, SLC35F5, SLC36A1, SLC38A10, SLC38A6, SLC38A9, SLC39A10, SLC3A2, SLC44A2, SLC44A3, SLC44A3-AS1, SLC45A2, SLC4A2, SLC4A8,
SLC50A1, SLC5A6, SLC7A11, SLC7A6, SLC9B1, SLCO3A1, SLTM, SMAD2, SMASR, SMBD1P, SMCHD1, SMCO2, SMG6, SMIM2-AS1, SMIM29-AS1, SMPD4, SMU1, SMURF2, SNAPC5, SNCG, SNF8, SNHG1, SNHG15, SNHG19, SNHG33,
SNHG7, SNORA21, SNORA24B, SNORA78, SNORD2, SNORD25, SNORD26, SNORD46, SNORD55, SNORD60, SNORD61, SNORD8, SNORD94, SNRPB2, SNRPC, SNRPD1, SNRPG, SNTB2, SNX8, SOD2, SON, SORBS2, SOS1, SOX2-OT, SPACA5,
SPACA9, SPAG9, SPANXB1, SPARC, SPATA7, SPDYA, SPHK2, SPIN1, SPRTN, SPRYD3, SPSB1, SPSB3, SPTAN1, SPTBN4, SPTLC1, SQOR, SREK1IP1, SRM, SRP68, SRRD, SRSF1, SRSF11, SS18, SSBP2, SSNA1,
SSU72, SSU72-AS1, ST8SIA6-AS1, STAM-DT, STAP2, STAT1, STAT4, STAT4-AS1, STAU2, STEEP1, STIM1, STK11IP, STK16, STK25, STK32A, STN1, STON1-GTF2A1L, STRADB, STRBP, STT3B, STX18-AS1, STX3, STX5, STX5-DT, STXBP2,
STXBP5-AS1, STYK1, SUGT1P1, SULF2, SUPT4H1, SUPT5H, SUPT6H, SUPV3L1, SURF6, SYAP1, SYNE2, SYNGR1, SYNJ2, SYNPO2, TAF11, TAF12, TAF2, TAMM41, TAOK3, TARBP2, TARS2, TBC1D31, TBC1D4, TBKBP1, TBL3,
TBPL2, TCF4, TDRD9, TEFM, TEN1, TEN1-CDK3, TENT2, TFEB, TFIP11, TFIP11-DT, TFPI, TFPT, TFR2, TGDS, TGFBI, TGFBR3, TGOLN2, THAP10, THAP2, THAP4, THBS1, THOC1, THUMPD1, TIAM2, TIMM10B,
TIMP2, TIPIN, TJP1, TK2, TLCD5, TLK2, TLN1, TLR3, TLR4, TLR5, TMBIM6, TMCC3, TMEM106B, TMEM106C, TMEM116, TMEM126A, TMEM135, TMEM160, TMEM18, TMEM183A, TMEM203, TMEM204, TMEM208, TMEM216, TMEM230,
TMEM237, TMEM248, TMEM263, TMEM30A-DT, TMEM39A, TMEM42, TMEM44, TMEM45A, TMEM50A, TMEM50B, TMEM67, TMTC2, TNFRSF10B, TNFRSF14, TNPO3, TOB1, TOB1-AS1, TOMM20L, TOMM5, TOMM6, TOPORS, TPCN1, TPD52, TPI1P2, TPRN,
TRAF1, TRAF3IP2, TRAF7, TRAK2, TRAPPC11, TRAPPC2, TRAPPC5, TRAPPC6B, TRAV8-2, TRBV13, TRBV20-1, TRBV27, TREML1, TRGV7, TRHDE, TRIAP1, TRIM21, TRIM32, TRIM35, TRIM52, TRIP12, TRIP4, TRMT10C, TRMT2A, TRMT44,
TRMT5, TRMT61B, TRPC7, TRPV2, TRRAP, TRUB1, TRUB2, TSG101, TSLIG2, TSN, TSPAN32, TSSK1B, TTC1, TTC28, TTC7A, TTF1, TTK, TUBA1A, TUBA4A, TUBGCP6, TUT1, TXNDC5, TYW1B, UBAP1L, UBE2D3,
UBE2Q1, UBE3A, UBE4A, UBE4B, UBL5, UBN1, UBP1, UBQLN1, UBQLN1-AS1, UBR2, UBR4, UBXN2A, UCHL5, UCP2, UMAD1, UMPS, UNC80, UQCC4, UQCRC1, UROS, USHBP1, USP14, USP20, USP40, USP42,
USP53, USPL1, UTP15, UTP20, UTP25, VAC14, VAV2, VCPKMT, VDAC1, VEPH1, VKORC1, VMP1, VPS11, VPS26A, VPS33A, VPS37A, VPS37C, VPS4B, VPS72, VSIG1, VTA1, VTRNA1-1, VWA3A, WASF3, WASH3P,
WASHC4, WASHC5, WDR1, WDR13, WDR18, WDR33, WDR36, WDR4, WDR45B, WDR48, WDR53, WDR59, WDR5B, WDR5B-DT, WDR74, WDR75, WDR82, WFDC3, WHAMM, WHR1, WIZ, WNT5B, WRAP53, WSB2, WSCD1,
WWTR1, XAGE5, XKR8, XPO1, XPO6, XRN1, XXYLT1, YKT6, YPEL1, Y_RNA, Z93241.1, ZBTB14, ZBTB20-AS5, ZBTB35, ZBTB38, ZBTB4, ZBTB44, ZBTB44-DT, ZC2HC1C, ZC3H10, ZC3H18, ZC3H3, ZC3H6, ZEB1, ZFAND2A,
ZFAND2A-DT, ZFAND4, ZFC3H1, ZFP30, ZFPL1, ZFYVE19, ZGRF1, ZMYND11, ZNF100, ZNF133, ZNF140, ZNF146, ZNF182, ZNF185, ZNF2, ZNF207, ZNF226, ZNF229, ZNF23, ZNF233, ZNF236, ZNF254, ZNF26, ZNF263, ZNF268,
ZNF277, ZNF286A, ZNF304, ZNF317, ZNF331, ZNF341-AS1, ZNF343, ZNF354C, ZNF385D-AS1, ZNF391, ZNF419, ZNF420, ZNF438, ZNF484, ZNF490, ZNF497, ZNF501, ZNF514, ZNF527, ZNF529, ZNF529-AS1, ZNF544, ZNF565, ZNF567, ZNF568,
ZNF577, ZNF585B, ZNF594, ZNF594-DT, ZNF610, ZNF614, ZNF615, ZNF621, ZNF627, ZNF649-AS1, ZNF684, ZNF687, ZNF687-AS1, ZNF700, ZNF708, ZNF721, ZNF740, ZNF76, ZNF776, ZNF781, ZNF785, ZNF79, ZNF791, ZNF804B, ZNF805,
ZNF821, ZNF823, ZNF827, ZNF830, ZNF839, ZNF850-DT, ZNF860, ZNF875, ZNF880, ZNRD2, ZSCAN16-AS1, ZSCAN4, ZSWIM2, ZSWIM9, ZUP1, ZZEF1

Factor: PPARD (peroxisome proliferator activated receptor delta)
